abnormal QT variability
Mus musculus, Mouse Genome Informatics, Mammalian Phenotype annotations of single-gene genotypes

anomaly in the index of beat-to-beat QT interval fluctuations (temporal QT interval variability), normally expressed as a unitless negative number reflecting beat-to-beat changes in ventricular repolarization; an increased, positive QTVI number indicates significant repolarization abnormalities

Identifier: MP:0004156
Synonyms: abnormal QTVI
Parent terms: is a abnormal QT interval

Genes whose perturbation gives this phenotype (10):
- Aff2 (AF4/FMR2 family, member 2): Aff2<em1(IMPC)Hmgu>/Y
- Cecr2 (CECR2, histone acetyl-lysine reader): Cecr2<tm2b(EUCOMM)Hmgu>/Cecr2<+>
- Gatm (glycine amidinotransferase (L-arginine:glycine amidinotransferase)): Gatm<tm1b(KOMP)Wtsi>/Gatm<tm1b(KOMP)Wtsi>
- Impact (impact, RWD domain protein): Impact<em1(IMPC)Ccpcz>/Impact<em1(IMPC)Ccpcz>
- Nhlh1 (nescient helix loop helix 1): Nhlh1<tm1Irk>/Nhlh1<tm1Irk> PMID:12077327
- Phactr4 (phosphatase and actin regulator 4): Phactr4<em1(IMPC)Hmgu>/Phactr4<+>
- Pla2g10 (phospholipase A2, group X): Pla2g10<tm1b(EUCOMM)Hmgu>/Pla2g10<tm1b(EUCOMM)Hmgu>
- Scarb2 (scavenger receptor class B, member 2): Scarb2<em2(IMPC)Tcp>/Scarb2<em2(IMPC)Tcp>
- Slc13a5 (solute carrier family 13 (sodium-dependent citrate transporter), member 5): Slc13a5<tm1b(EUCOMM)Hmgu>/Slc13a5<tm1b(EUCOMM)Hmgu>
- Ucp1 (uncoupling protein 1 (mitochondrial, proton carrier)): Ucp1<tm1b(EUCOMM)Hmgu>/Ucp1<tm1b(EUCOMM)Hmgu>
